Organism: Danio rerio
Source: Alliance of Genome Resources disease annotations
Evidence codes: IEA electronic annotation

Associated genes (34):
- ank1a (ankyrin 1, erythrocytic a): implicated via orthology, IEA based on Ank1 (Mmu)
- apoea (apolipoprotein Ea): implicated via orthology, IEA based on APOE (Hsa)
- si:ch211-286b5.8 (si:ch211-286b5.8): implicated via orthology, IEA based on Fcgr2b (Mmu)
- nos2b (nitric oxide synthase 2b, inducible): implicated via orthology, IEA based on NOS2 (Hsa)
- tnfb (tumor necrosis factor b (TNF superfamily, member 2)): implicated via orthology, IEA based on TNF (Hsa)
- cisha (cytokine inducible SH2 containing protein a): implicated via orthology, IEA based on CISH (Hsa)
- foxp3a (forkhead box P3a): marker via orthology, IEA based on FOXP3 (Hsa)
- pklr (pyruvate kinase L/R): implicated via orthology, IEA based on Pklr (Mmu); IEA based on PKLR (Hsa)
- nos2a (nitric oxide synthase 2a, inducible): implicated via orthology, IEA based on NOS2 (Hsa)
- cd36 (CD36 molecule (CD36 blood group)): implicated via orthology, IEA based on CD36 (Hsa)
- ank1b (ankyrin 1, erythrocytic b): implicated via orthology, IEA based on Ank1 (Mmu)
- cishb (cytokine inducible SH2 containing protein b): implicated via orthology, IEA based on CISH (Hsa)
- tbx21 (T-box transcription factor 21): marker via orthology, IEA based on TBX21 (Hsa)
- icam3 (intercellular adhesion molecule 3): implicated via orthology, IEA based on ICAM1 (Hsa); IEA based on Icam1 (Mmu)
- foxp3b (forkhead box P3b): marker via orthology, IEA based on FOXP3 (Hsa)
- slc4a1a (solute carrier family 4 member 1a (Diego blood group)): implicated via orthology, IEA based on SLC4A1 (Hsa)
- slc4a1b (solute carrier family 4 member 1b (Diego blood group)): implicated via orthology, IEA based on SLC4A1 (Hsa)
- ifng1r (interferon gamma related): implicated via orthology, IEA based on Ifng (Mmu)
- slc19a1 (solute carrier family 19 member 1): implicated via orthology, IEA based on SLC19A1 (Hsa)
- im:7151449 (im:7151449): implicated via orthology, IEA based on CR1 (Hsa)
- cbsb (cystathionine beta-synthase b): implicated via orthology, IEA based on CBS (Hsa)
- ifng1 (interferon gamma 1): implicated via orthology, IEA based on Ifng (Mmu)
- cbsa (cystathionine beta-synthase a): implicated via orthology, IEA based on CBS (Hsa)
- hmox1a (heme oxygenase 1a): implicated via orthology, IEA based on Hmox1 (Mmu)
- cd28 (CD28 molecule): marker via orthology, IEA based on CTLA4 (Hsa)
- aqp4 (aquaporin 4): implicated via orthology, IEA based on Aqp4 (Mmu)
- hbba2 (hemoglobin, beta adult 2): implicated via orthology, IEA based on HBB (Hsa)
- tnfa (tumor necrosis factor a (TNF superfamily, member 2)): implicated via orthology, IEA based on TNF (Hsa)
- g6pd (glucose-6-phosphate dehydrogenase): implicated via orthology, IEA based on G6PD (Hsa)
- abcb4 (ATP binding cassette subfamily B member 4): implicated via orthology, IEA based on ABCB1 (Hsa)
- tirap (toll-interleukin 1 receptor (TIR) domain containing adaptor protein): implicated via orthology, IEA based on TIRAP (Hsa)
- apoeb (apolipoprotein Eb): implicated via orthology, IEA based on APOE (Hsa)
- gypc (glycophorin C (Gerbich blood group)): implicated via orthology, IEA based on GYPC (Hsa)
- hmox1b (heme oxygenase 1b): implicated via orthology, IEA based on Hmox1 (Mmu)

Further genes annotated to more specific terms (25):
gbgt1l9 ccl35.1 hbl2 mbl2 mhc2dgb mhc2dbb gstp1.2 mir146a mhc2dab hbl4 ccl35.2 hp mhc2d8.45b1 si:zfos-411a11.2 gbgt1l1 cyp2y3 il13 adamts13 hbl1 il10 gstp1.1 mhc2dcb ace2 cast nrg1

Disease: malaria
A parasitic protozoa infectious disease characterized as a vector-borne infectious disease caused by the presence of protozoan parasites of the genus Plasmodium in the red blood cells, transmitted from an infected to an uninfected individual by the bite of anopheline mosquitoes, and characterized by periodic attacks of chills and fever that coincide with mass destruction of blood cells and the release of toxic substances by the parasite at the end of each reproductive cycle.
Identifier: DOID:12365
Synonyms: ICAM1-RELATED CONDITION; induced malaria; MALS; marsh fever; NCR3-RELATED CONDITION; NOS2-RELATED CONDITION
Parent terms: is a parasitic infectious disease; is a parasitic protozoa infectious disease
Child terms with annotated genes: Plasmodium falciparum malaria (26); cerebral malaria (2)
